Organism: Homo sapiens
Source: miEAA, miRTarBase mature

microRNAs (34):
- hsa-miR-1-3p
- hsa-miR-1225-5p
- hsa-miR-1343-5p
- hsa-miR-155-5p
- hsa-miR-16-5p
- hsa-miR-1914-3p
- hsa-miR-192-5p
- hsa-miR-215-5p
- hsa-miR-3174
- hsa-miR-3175
- hsa-miR-3184-5p
- hsa-miR-3689d
- hsa-miR-423-5p
- hsa-miR-4426
- hsa-miR-4506
- hsa-miR-4647
- hsa-miR-4662b
- hsa-miR-4699-5p
- hsa-miR-4722-5p
- hsa-miR-4728-5p
- hsa-miR-5194
- hsa-miR-6073
- hsa-miR-6081
- hsa-miR-6165
- hsa-miR-6731-5p
- hsa-miR-6734-5p
- hsa-miR-6738-5p
- hsa-miR-6755-5p
- hsa-miR-6851-5p
- hsa-miR-7854-3p
- hsa-miR-8069
- hsa-miR-8085
- hsa-miR-921
- hsa-miR-939-5p

microRNA set: ASPH
